Phenotype: pole granule
Species: Drosophila melanogaster
Database: FlyBase phenotype annotations (phenotypic class, or the anatomical structure affected)
Description: Dense organelles found in the pole plasm. They are 0.2 to 0.5 micrometers in diameter, changing size during development. They lack a membrane and contain RNA granules, among other components.
Identifier: FBbt:00004892
Parent terms: is a cell component; part of pole plasm

Genes whose perturbation gives this phenotype (7):
- BicD (Bicaudal D): BicD<2> PMID:2151612
- capu (cappuccino): capu<HK38> PMID:1783295; capu<1> PMID:1783295; capu<HK3> PMID:1783295; 2 more
- osk (oskar): osk<3> PMID:1935684; osk<8> PMID:2151612; osk<6> PMID:2151612; 4 more
- stau (staufen): stau<unspecified> (maternal effect) PMID:2492966
- tud (tudor): tud<1> PMID:11520666; tud<unspecified> (maternal effect) PMID:2492966
- vas (vasa): vas<unspecified> (maternal effect) PMID:2492966
- vls (valois): vls<4> (maternal effect) PMID:2492966; vls<3> (maternal effect) PMID:2492966; vls<2> (maternal effect) PMID:2492966; 1 more
